propionic acidemia pathway
Rattus norvegicus, Rat Genome Database Pathway Ontology annotations

An autosomal recessive metabolic disorder due to mutations in propionyl CoA carboxylase genes resulting in alteration of amino acid metabolic pathways.

Identifier: PW:0001778
Synonyms: ketotic glycinemia pathway; ketotic hyperglycinemia pathway; propionic acidemia disease pathway; propionic aciduria pathway; propionyl-CoA carboxylase deficiency pathway
Parent terms: is a inborn error of amino acid metabolism pathway
Evidence codes: ISO sequence orthology

Genes annotated directly: ISO from SMPDB (30):
Hsd17b10 Dbt Aldh2 Acad8 Echs1 Auh Aldh6a1 Acadm Abat Bckdhb Bckdha Aox1 Mmut Hmgcs2 Mccc1 Acads Hibadh Pccb Hibch Bcat1 Mccc2 Hmgcl Pcca Acadsb Dld
Mcee Acat1 Acaa2 Ivd Oxct1
